Organism: Bos taurus
Source: Gene Ontology annotations
Aspect: cellular component
Evidence codes: IBA biological aspect of ancestor; IEA electronic annotation

Genes annotated directly (1):
- TRADD (TNFRSF1A associated via death domain): part of, IBA; IEA

Genes annotated directly: part of, IEA (4):
LTA, TNFRSF1A, TNFSF14, TRAF2

GO term: tumor necrosis factor receptor superfamily complex
A receptor complex that contains one or more members of the tumor necrosis factor (TNF) receptor superfamily.
Identifier: GO:0002947
Parent terms: is a signaling receptor complex
